# regulation of centrosome cycle

Organism: Mus musculus
Source: miEAA, miRPathDB GO Biological process mature

microRNAs (3):
mmu-miR-1a-3p, mmu-miR-206-3p, mmu-miR-222-3p
